# apoptosis: premature

Organism: Saccharomyces cerevisiae S288C
Source: Saccharomyces Genome Database phenotype annotations

An energy-dependent, programmed form of cell death that is characterized by phenotypic markers such as increased levels of reactive oxygen species (often detected via DHE staining), externalization of phosphatidylserine (measured by annexin V staining), and DNA fragmentation (detected using the TUNEL assay). Other processes observed during apoptosis include chromosome condensation and breakdown of mitochondria, including loss of membrane potential and release of cytochrome c. Cells undergoing apoptosis do not lose plasma membrane integrity (measured by propidium iodide staining) until late in the process.

Genes whose perturbation gives this phenotype (1):
- SSB2 (Hsp70 family ATPase SSB2): null, classical genetics PMID:30382435
